Gene set: NAMALWA
Species: Homo sapiens
Database: Harmonizome dataset CCLE Cell Line Gene Expression Profiles
Set type: cell line
Association: gene-cell line associations by differential expression of gene across cell lines
Measurement: gene expression by microarray

High expression (470):
LINC00311, CCDC27, IGLV4-60, PRDM2, IGLV6-57, DDX17, TERF1, SLAMF6, ADAR, SEPHS1, IGLV5-45, TECPR1, PPP1R9B, CFAP97D1, IGLV3-19, IGHV1-69, IGHV3-72, LRRC74A, RIPOR1, RERE, SPEN, SMIM11, FBXO39, STK24, SLC6A18,
BMP3, RCSD1, IPO5, LARP1, RGS9, IGLV3-1, IGLV9-49, CSMD1, ADGB, PRKCG, SAMD1, LOC730236, ZBTB48, R3HDM1, KHSRP, TFAP4, ACTL9, IQSEC1, IGLV4-3, ZNF296, LINC00102, PDE6C, CFAP299, AICDA, CELA2A,
POLR1A, ANKRD34A, GCSAM, HRK, LOC100652931, E2F5, FLG2, SRM, ZNF620, LOC284379, SETD1A, SMAD1, ENTPD2, ANP32CP, EIF3B, RFPL1, MID1IP1, DTX1, SMARCC2, KLRC3, C10orf71, PDE4A, CPN2, IQCB1, SERPINA12,
ARHGAP33, COP1, PRM3, AHDC1, FBRS, ZC3H18, TMEM243, SPTBN2, GABARAPL3, LILRA3, SMG7, ZC3H12B, CD79B, RELB, PRCC, GUCA1A, ELMO1, BAZ1B, RSBN1L, CARM1, RELL2, ZNF80, ZNF646, BACH2, CALHM4,
GATAD2A, PPM1K, RNF31, GPC2, TCF3, WDFY4, UBXN11, NUP205, PITPNM2, LY86-AS1, IFI44L, SPIB, NADK, BLK, MTRFR, CPSF6, SSH2, DMBX1, LOC400548, TAGAP, TPP2, N4BP3, LOC100128751, MFNG, COPS7B,
ME2, RPAP1, FMO1, TULP1, MIR600HG, ORAI2, GDF2, UCP2, SCGB1C1, NXPH4, BIRC6, QTRT2, RAVER1, PYHIN1, YWHAG, KLF15, EPCIP-AS1, CD84, SF3A2, CAMKMT, MAZ, ERICH6, ADAM6, LIMD2, MARK4,
PPARGC1B, MYL1, LINC00226, SMARCD1, KREMEN2, ZNF836, MAP2K7, DKFZp434L192, LOC100507616, IGSF11-AS1, ITPR2, MEX3C, TRANK1, LINC00550, LOC100505658, MAP1A, DNAAF5, REXO1, RASAL1, BAZ2A, SSTR4, LCE2B, SPINDOC, IGKV4-1, LOC644794,
ZNF580, LINC02716, LOC100506258, TCL1A, SHCBP1L, CBLN3, CCDC7, ARMC10, PMS2P1, SLC4A9, SCN4A, SAPCD2, SPICE1, SYK, C20orf96, BCL7A, LOC100507221, KRABD1-AS1, CENPT, DNMBP, LIG4, CCL4, TFDP1, GSPT1, CORO7,
PWRN2, CD300LD-AS1, CARMIL2, IGLV3-10, TSLIG1, USP21, REC8, AMER1, LOC148696, NOC2L, PUS7, AEBP1, KYAT1, LOC100507477, GPR26, POU2F2, LINC02078, ZNF831, KRABD3, ATP1A3, KIAA2013, RGS16, DCAF15, TERF2, RANBP10,
CFAP107, TRAPPC14, THRSP, OTOF, PHF12, IRF2BP1, FCRL5, TPSD1, FER1L5, SNX32, CLEC4A, ESPL1, DMWD, C1orf87, MAPK8IP3, CFHR5, TYRO3P, BRD4, LOC100506083, MAGEE2, PBX2, IGLV3-25, ANKRD46, MAST3, SCUBE1,
ZNF678, RAPGEF1, KRT25, AP1B1, LINC00301, GUSBP11, GATAD2B, RBMY3AP, ARHGEF7, LINC00421, TCL1B, RRP1B, CHST2, LOC1720, SND1, TERF2IP, TRAF3, IGLL3P, CNR1, NAA25, ZNF37BP, ZNF90, GGA2, SRRM1, U2SURP,
PAICS, LIPJ, UBE2E2, MRPS14, HERC3, GPR18, TPD52L3, RAP2A, BEND4, TUBB4A, TMEM131L, DDN, SAG, NCKAP5L, BRSK1, ZNF106, SYNE3, HPS4, RPL37A, PCDHGB6, NFKBID, C1orf159, HTR3C, FAM171A2, HNRNPUL1,
GPR146, TMEM63C, NAA16, MGC27345, OAS2, MKNK2, CLSTN1, CDRT15L2, UPF3A, BEST3, INSR, BMP7, ZNF718, LRRC56, TBC1D1, TARDBP, HMGXB3, HCG11, MTA1, DNAJB8-AS1, CLCN6, FAM53B, LOC100505515, H2BC14, MAP1S,
TIFAB, FOXO4, ATP8A1, PPP1R3F, OTOS, H3C11, TRAF6, MYOG, PYGO2, RASSF6, RPL36, KLHL8, USP53, GPR62, LOC100506016, FMO6P, ABHD16B, CROCCP2, KMT2C, STRN4, MAP4K2, SNORA71B, SAMD12, WASF2, CAMK1D,
UCK2, CDKL1, CUX1, GTF2E1, SPI1, DNAJC11, AP2A1, REDIC1, RUBCNL, LINC00028, GBF1, LMO4, ITPRID1, PABIR1, SHKBP1, CNOT4, RAG1, PARG, PNPT1, TRPM5, LOC100505835, TBX21, GREP1, PPP2R5C, UBAP2L,
STPG3, NDUFA5, AUTS2, CCL22, SAMD15, CEP83, APOC1P1, DOT1L, TFDP2, FBRSL1, SCAF1, RITA1, NFKBIB, POLR2D, NKAIN3, ARL15, B4GALT3, THEMIS2, ZNF107, LYRM7, ATAD3A, GIGYF1, WIPI2, RABGAP1L, BEND3,
IFI16, SREBF2, KDM1B, CCL7, PRR12, SRRD, MPEG1, FRS3, UBAC2-AS1, ADAM30, RCC2, FAM161A, SSBP1, ZNF775, RAG2, MDS2, YIPF1, P2RX3, ANP32A-IT1, CD48, LOC100506388, ANKRD13B, TEX13A, FBXO41, PPP3R1,
DCAF12, LRBA, LOC100130705, CXCR4, CHD7, TRAV6, POLM, SEPTIN4, EIF2AK2, CUL1, ERICH1, RUBCN, TRAV13-2, HRG, INO80E, ZC3H4, MYBL2, IGHM, TTLL12, CLEC2B, CILP, MCM3AP-AS1, PSORS1C2, CLK2, DCUN1D2,
CD19, SMARCB1, PLAA, LOC374443, ZNF385B, FCRL3, DDX54, RNF208, BUB1B, LOC728743, IGHD, CFAP161, BAIAP3, KDM4B, TFEB, LINC00307, FKBP8, SET, COL6A5, CYB5R5

Low expression (440):
ZBTB7C, TRIM44, CBR3-AS1, ADNP2, PXDNL, ALKBH3, POMK, TOM1L1, CACNG1, ZSCAN9, CRTAP, OAZ3, ABCC8, RTL8A, JKAMP, ZIM2, SEC22C, ANGPT4, RTL8C, PHETA2, MST1, PADI2, KRT79, PLP1, PLEKHG3,
AR, SNX9, CEP170B, CNIH1, PSEN1, SIX2, ZSWIM6, LOC646762, CACNA1H, MMEL1, TEAD4, MACF1, FBXO4, PCDHGB7, PRSS36, AGGF1, BMP10, NICOL1, DNAJC19, SH3GL3, TREM2, LOC149373, KLHL41, LDB2, PDE6B,
CYGB, NHEG1, NDRG1, DHRS4-AS1, ZNF30, ZDHHC8, PCNX2, ITGB5, OLIG1, PPP3R2, HOXC5, SDHAF2, P2RY1, LGALS4, SYS1, BTD, ARHGAP6, FAN1, SPR, OR1J4, HBB, PRDM7, DMTN, SLC30A1, KCNMB2,
DERL2, DLK2, LRRC52, PANK3, NPTX1, PNMT, XKRX, CHIA, SYNJ2BP, HTR2B, FBXL21P, CYP1A2, EOGT, RIPK1, PRPF40B, ATXN7L1, B3GALT5, SMAGP, CRYBA1, HSPA1A, DTX2P1-UPK3BP1-PMS2P11, MED13L, CCDC3, OR6A2, ARHGAP10,
HOXD1, LOC339975, COQ6, WFDC13, TXNRD3, SEMA4C, MT1G, EXT2, ADGRB3, BEX3, ATP6V1D, KLHDC2, S100G, HHIPL2, CBR3, ACTN1, RAB32, CDC20B, LOC284080, BMAL1, CHST5, YIPF5, MBOAT1, LINC02381, SLC25A24,
LZTFL1, PXMP4, LINC01599, CAPN2, GSTM5, NOS1AP, EIF2B2, DDAH1, DLST, NLRP13, LOC100506172, VSTM4, FXYD4, TJP1, ZNF423, MTARC1, CNKSR3, SLC34A2, GPRASP1, AMT, CGRRF1, PTPN21, PICSAR, TMEM14C, BCORP1,
FANCD2OS, MSS51, TMOD1, TMBIM6, EXD2, CHST13, SEC11A, GAREM2, NGEF, SPATA20, ZBTB42, FAM9C, NICN1, CHCHD1, KLF11, MRPS16, AQP7, ARPIN, TIMP1, GLYATL2, MMP15, DUSP8, GOLM1, MRAP2, YWHAH-AS1,
KLF3, RIC8B, TSSK3, TENT5A, ASPH, BPESC1, ASCC1, UEVLD, ANKMY2, HAS3, PIMREG, PTPDC1, LYNX1, CFAP70, SPATA19, FN1, FGFBP1, DKFZp451B082, LAPTM4A, LOC100507507, ASB16, BRMS1L, ARHGAP21, SHTN1, SH3RF1,
LHCGR, KRT17, SLC2A9, ZNF234, CDH24, ERC2, LONRF3, NPAS4, RSPH14, ALX4, FMNL2, LAPTM4B, FRMPD3, NODAL, MYOC, GPSM1, RYBP, NPTX2, MAP3K10, PPY, ZNF697, LINC00588, SELENOW, ABCG5, DPY19L1P1,
DDIT4L, AGAP3, KRT5, ZNF180, DTWD2, CD36, TRIM45, LGALS3, SCUBE2, ENOX1, NMT2, ATG14, OR5J2, ZNF32, CELA3A, STX8, CLEC1B, EGLN1, ATP6AP2, SOWAHA, PCDHB4, ATP6V1B1, PIRT, ABHD16A, RHOB,
LOC100507516, BCAR1, MAFF, SAMD11, MYL6, ARMC3, ZFYVE1, HIPK2, ANG, TEKT3, PVR, ETV5, ZBTB12, DUSP6, HOMER2, PRXL2C, PHKA1, SLC35F1, RAET1E, CDC42BPA, ST7L, FOXJ2, POGLUT2, SLC11A2, CEBPD,
PCCA, PEX39, TNS4, STMN4, DEFB126, VSIG10, DPY19L4, RXRA, LINGO2, HHATL, TFF1, CCNO, CD300LB, BACE1, SGPL1, CHGA, DLG5, ZNF410, LOC148709, CHMP2B, PAQR9, SSR4P1, LOC100506834, TPRXL, ZC3H12C,
GPRASP3, CORO1B, LYPD3, SARAF, PLPP5, TSPAN9, SCN8A, PPP1R26, SLC51A, LINC02880, PECR, ABHD5, PGBD3, OR1Q1, PPFIA1, GALK2, MAP1LC3A, SENP8, ADCYAP1, KCNE2, CLDN10, GGTLC1, HEXIM1, LOC100506870, SRC,
SIRPA, GPR21, CTDSPL, LOC100286925, CRY1, BATF2, FAM241B, ATP6V0A4, OR51I1, TEC, KDELR3, FUT9, SUOX, RNF130, CLDN18, PTPRK, RARB, IL11RA, PID1, LOC171391, CSF2, SLCO1B3, C12orf57, BCL2L2, DORIP1,
ZMYND11, GRIK1-AS2, CYFIP1, EGFLAM, RAB5A, OR51M1, CAPN8, NFIC, KCNK2, PLPPR5, PROKR2, GAS2L1, GNS, CMTM4, ACTG1, DHRS7B, ACVR1, BCAR4, TBC1D16, BAIAP2L1, FLCN, LOC100507165, LACTB2, LUZP4, SEMA5B,
FBXO6, C1R, SPRY2, MYL3, LYG1, TCAIM, EMC6, CHST3, SPRY1, HRCT1, UBE3B, GRIA2, ITM2C, MAK, EGR1, TBC1D8, DAZL, EIF4E3, MAT1A, KLF17, PARD3, BCAP31, CTTN, MGC16025, EXOC3L1,
NETO2, FTHL17, ARHGAP5-AS1, ITGB3, MYF6, SCOC, SMOX, TRAV12-1, MUCL1, RND3, KCNA6, RNF207, QTGAL, GPHN, HORMAD2, LATS2, APOBEC3D, LKAAEAR1, DHX32, ZNF112, SSX3, RDH11, NAA30, CCDC89, AP3B2,
TMEM74B, PTPRF, NBR1, MAP6, LOC727944, NKX2-5, IDO1, CSRP2, LOC100132735, LAMB2, NEU3, HOXB8, KIF12, OR12D2, RCVRN
